Organism: Caenorhabditis elegans
Source: WormEnrichr library RNAi Phenotypes WormBase 2018
Set type: genes associated with a phenotype

Genes (12):
- apr-1 (Adenomatous polyposis coli protein;Adenomatous polyposis coli protein-related protein 1)
- gck-1 (Germinal center kinase 1;non-specific serine/threonine protein kinase)
- hmr-1 (Cadherin-related hmr-1)
- lit-1 (Serine/threonine kinase NLK)
- met-2 (Histone-lysine N-methyltransferase met-2)
- mex-5 (Zinc finger protein mex-5)
- mex-6 (Zinc finger protein mex-6)
- mom-5 (Protein mom-5)
- pop-1 (Protein pop-1)
- sin-3 (Paired amphipathic helix protein sin-3)
- spn-4 (RRM domain-containing protein)
- wrm-1 (Armadillo repeat-containing protein wrm-1)

Gene list: antibody staining variant WBPhenotype:0000424
